Prostate Cancer, Hereditary, X-Linked 3
Rattus norvegicus, Rat Genome Database disease ontology annotations

Identifier: DOID:9007926
Synonyms: HPCX3
Parent terms: is a X-linked monogenic disease; is a Familial Prostate Cancer
Evidence codes: ISO sequence orthology

Genes annotated directly (1):
- Ar (androgen receptor): ISO from OMIM; ISO from ClinVar PMID:17970778
